PHF23
Homo sapiens, miEAA, NPInter mature

microRNAs (19):
hsa-miR-135b-5p, hsa-miR-185-3p, hsa-miR-1912-3p, hsa-miR-1972, hsa-miR-198, hsa-miR-2278, hsa-miR-28-3p, hsa-miR-331-3p, hsa-miR-375-3p, hsa-miR-378a-3p, hsa-miR-379-3p, hsa-miR-4305, hsa-miR-4306, hsa-miR-4644, hsa-miR-548l, hsa-miR-549a-3p, hsa-miR-595, hsa-miR-613, hsa-miR-668-3p
